Disease: Mitochondrial Complex III Deficiency
Species: Homo sapiens
Database: Comparative Toxicogenomics Database
Identifier: MESH:C565128

Marker or mechanism genes (8):
- CYC1 (cytochrome c1): OMIM 615453
- LYRM7 (LYR motif containing 7): OMIM 615838
- TTC19 (tetratricopeptide repeat domain 19): PMID 21278747
- UQCC2 (ubiquinol-cytochrome c reductase complex assembly factor 2): OMIM 615824
- UQCC3 (ubiquinol-cytochrome c reductase complex assembly factor 3): OMIM 616111
- UQCRB (ubiquinol-cytochrome c reductase binding protein): OMIM 615158
- UQCRC2 (ubiquinol-cytochrome c reductase core protein 2): OMIM 615160
- UQCRQ (ubiquinol-cytochrome c reductase complex III subunit VII): OMIM 615159
